# collagen V binding

Organism: Xenopus tropicalis
Source: Gene Ontology annotations
Aspect: molecular function
Evidence codes: IBA biological aspect of ancestor

Binding to a type V collagen trimer.

Genes annotated directly (2):
- ecm2 (extracellular matrix protein 2, female organ and adipocyte specific, gene 1): enables, IBA
- ecm2.2 (extracellular matrix protein 2, female organ and adipocyte specific, gene 2): enables, IBA

Identifier: GO:0070052
Parent terms: is a collagen binding
